# embryonic heart tube development (GO:0035050)

Organism: Mus musculus
Source: miEAA, GO Annotations indirect mature

microRNAs (106):
mmu-miR-105 mmu-miR-106a-5p mmu-miR-106b-5p mmu-miR-1192 mmu-miR-1195 mmu-miR-1199-5p mmu-miR-124-3p mmu-miR-124-5p mmu-miR-125b-1-3p mmu-miR-133a-3p mmu-miR-137-3p mmu-miR-139-3p mmu-miR-144-3p mmu-miR-146a-5p mmu-miR-153-3p mmu-miR-16-1-3p mmu-miR-17-5p mmu-miR-181a-5p mmu-miR-185-5p mmu-miR-188-5p mmu-miR-1894-5p mmu-miR-1933-3p mmu-miR-194-5p mmu-miR-1942 mmu-miR-1969
mmu-miR-19b-3p mmu-miR-1a-3p mmu-miR-200a-3p mmu-miR-203-5p mmu-miR-206-3p mmu-miR-20a-5p mmu-miR-20b-5p mmu-miR-2136 mmu-miR-218-5p mmu-miR-222-3p mmu-miR-223-3p mmu-miR-24-3p mmu-miR-26a-5p mmu-miR-27b-3p mmu-miR-297b-3p mmu-miR-298-5p mmu-miR-301b-3p mmu-miR-3065-5p mmu-miR-3071-5p mmu-miR-3074-2-3p mmu-miR-3089-5p mmu-miR-324-3p mmu-miR-327 mmu-miR-329-3p mmu-miR-330-5p
mmu-miR-335-3p mmu-miR-339-3p mmu-miR-340-5p mmu-miR-344d-3p mmu-miR-344e-3p mmu-miR-3473c mmu-miR-362-3p mmu-miR-363-3p mmu-miR-3967 mmu-miR-410-3p mmu-miR-425-5p mmu-miR-431-5p mmu-miR-434-3p mmu-miR-466a-3p mmu-miR-466d-3p mmu-miR-466d-5p mmu-miR-466e-3p mmu-miR-466f-3p mmu-miR-466i-3p mmu-miR-466i-5p mmu-miR-466k mmu-miR-466l-5p mmu-miR-466n-3p mmu-miR-466q mmu-miR-467f
mmu-miR-467g mmu-miR-495-3p mmu-miR-503-3p mmu-miR-5101 mmu-miR-5104 mmu-miR-5121 mmu-miR-5135 mmu-miR-669a-5p mmu-miR-669c-3p mmu-miR-669e-5p mmu-miR-669f-3p mmu-miR-669f-5p mmu-miR-669l-5p mmu-miR-669m-3p mmu-miR-669p-5p mmu-miR-672-3p mmu-miR-677-5p mmu-miR-680 mmu-miR-690 mmu-miR-692 mmu-miR-706 mmu-miR-709 mmu-miR-7212-3p mmu-miR-743a-3p mmu-miR-743b-3p
mmu-miR-764-5p mmu-miR-7b-5p mmu-miR-8118 mmu-miR-9-5p mmu-miR-92a-3p mmu-miR-93-5p
